GO term: glucosylceramide catabolic process
Species: Sus scrofa
Database: Gene Ontology annotations
Description: The chemical reactions and pathways resulting in the breakdown of glucosylceramides, any compound formed by the replacement of the glycosidic hydroxyl group of a cyclic form of glucose by a ceramide group.
Identifier: GO:0006680
Synonyms: glucosylceramide breakdown; glucosylceramide catabolism; glucosylceramide degradation
Parent terms: is a glucosylceramide metabolic process; is a glycosylceramide catabolic process
Aspect: biological process
Evidence codes: IBA biological aspect of ancestor; IEA electronic annotation; ISS sequence or structural similarity

Genes annotated directly (2):
- GBA1 (glucosylceramidase beta 1): involved in, IBA; IEA; ISS
- GBA2 (glucosylceramidase beta 2): involved in, IEA
